Organism: Mus musculus
Source: Alliance of Genome Resources disease annotations
Evidence codes: IEA electronic annotation

Associated genes (1):
- B3galt6 (UDP-Gal:betaGal beta 1,3-galactosyltransferase, polypeptide 6): implicated via orthology, IEA based on B3GALT6 (Hsa)

Disease: spondyloepimetaphyseal dysplasia with joint laxity type 1
A spondyloepimetaphyseal dysplasia with joint laxity characterized by vertebral abnormalities and ligamentous laxity that result in spinal misalignment and progressive severe kyphoscoliosis, thoracic asymmetry, and respiratory compromise that has material basis in homozygous or compound heterozygous mutation in the B3GALT6 gene on chromosome 1p36.33.
Identifier: DOID:0112198
Synonyms: SEMDJL1; spondyloepimetaphyseal dysplasia with joint laxity type 1, with or without fractures
Parent terms: is a autosomal recessive disease; is a spondyloepimetaphyseal dysplasia with joint laxity
